RPL19 (Homo sapiens): relations recorded in MSigDB transcription factor motif sets

RPL19 has its expression controlled by ELK1; MYC; PPARA.